hbo1
Homo sapiens, Harmonizome dataset GeneRIF Biological Term Annotations

Set type: biological term
Association: gene-biological term associations from literature-supported statements describing functions of genes
Measurement: association by literature curation

Genes (9):
ORC2, CDT1, KAT7, PLK1, NCOA2, ESR1, ING4, MAPK8, CDK11A
